Organism: Homo sapiens
Source: Enrichr library DisGeNET
Set type: genes associated with a disease
Resource: https://www.disgenet.org

Genes (9):
MYC NUTM1 CDK9 BRD4 TP63 SOX2 NSD3 RIMS2 HDAC9

Gene set: NUT midline carcinoma
